# LEOPARD syndrome

Organism: Homo sapiens
Source: Enrichr library Rare Diseases AutoRIF Gene Lists
Set type: genes associated with a disease
Resource: https://amp.pharm.mssm.edu/geneshot/

Genes (103):
TYR, PTPN11, FYN, ARC, MITF, RAN, PI3, AKT1, XPA, ADD1, RASA2, SMARCB1, FER, SARS1, HGS, ABCB6, SLC26A2, BRAF, MAPK1, ABO, POU5F1, IGF1R, NF1, SASH1, TRIO,
PIK3R2, SPRY1, NF2, SPR, KIT, COIL, CR2, CA2, PPP1R13L, MAP2K2, EGFR, SOS1, GATA4, ALCAM, KRAS, RAF1, SPRED1, PTPN1, SRC, FBN1, A2ML1, TNF, ITCH, MAL, CDC73,
MSC, MYBPC3, PTCH1, SHOC2, POLE, RRAS, PTEN, RHO, STAT3, TBX5, KMT2D, ACE, NFATC4, PIK3CA, AKT3, ANG, SOS2, EGF, CHD7, RHOA, TCF3, GSK3B, CHAT, GAB1, SOX10,
CBL, NANOG, HRAS, SPRED2, RPE, MAP2K1, MKI67, IRS1, EPHA2, CSTA, PIP, GRB2, PTPN12, LZTR1, SOX2, ADAM17, REN, FGFR3, SCD, MTOR, YES1, FES, LARS1, NRAS, HGF,
RIT1, ATP2A2, NKX2-5
